Organism: Homo sapiens
Source: miEAA, miRTarBase mature

microRNAs (21):
hsa-miR-1200, hsa-miR-1236-3p, hsa-miR-127-3p, hsa-miR-127-5p, hsa-miR-136-5p, hsa-miR-1910-5p, hsa-miR-223-3p, hsa-miR-2682-3p, hsa-miR-3140-5p, hsa-miR-3152-5p, hsa-miR-378a-5p, hsa-miR-4276, hsa-miR-455-3p, hsa-miR-4697-3p, hsa-miR-4704-3p, hsa-miR-505-3p, hsa-miR-5190, hsa-miR-5700, hsa-miR-6781-3p, hsa-miR-6836-3p, hsa-miR-877-3p

microRNA set: LGALS8
